Organism: Drosophila melanogaster
Source: Alliance of Genome Resources disease annotations
Evidence codes: IEA electronic annotation

Associated genes (2):
- AnxB9 (Annexin B9): implicated via orthology, IEA based on ANXA5 (Hsa)
- Ald1 (Aldolase 1): implicated via orthology, IEA based on ALDOC (Hsa)

Further genes annotated to more specific terms (116):
- GstT3 (Glutathione S transferase T3)
- CG30105 (uncharacterized protein)
- D (Dichaete)
- Tl (Toll)
- Cat (Catalase)
- ND-49 (NADH dehydrogenase (ubiquinone) 49 kDa subunit)
- Klc (Kinesin light chain)
- mt:ND2 (mitochondrial NADH-ubiquinone oxidoreductase chain 2)
- Est-P (Esterase P)
- Cht4 (Chitinase 4)
- mAChR-A (muscarinic Acetylcholine Receptor, A-type)
- beta4GalNAcTA (beta1,4-N-acetylgalactosaminyltransferase A)
- mys (myospheroid)
- CG1909 (uncharacterized protein)
- nec (necrotic)
- ema (endosomal maturation defective)
- GstT2 (Glutathione S transferase T2)
- sona (sol narae)
- Grd (Glycine receptor)
- CG9095 (uncharacterized protein)
- hh (hedgehog)
- Rho1 (Rho1)
- CtsB (Cathepsin B)
- nAChRalpha3 (nicotinic Acetylcholine Receptor alpha3)
- Hsp83 (Heat shock protein 83)
- GstT4 (Glutathione S transferase T4)
- Spn28Db (Serpin 28Db)
- Spn28Dc (Serpin 28Dc)
- Jhedup (Juvenile hormone esterase duplication)
- Spn88Ea (Serpin 88Ea)
- Cht11 (Chitinase 11)
- Ptp69D (Protein tyrosine phosphatase 69D)
- CtsL2 (Cathepsin L2)
- Spn88Eb (Serpin 88Eb)
- Nrk (Neurospecific receptor kinase)
- Idgf3 (Imaginal disc growth factor 3)
- Spn27A (Serpin 27A)
- Spn31A (Serpin 31A)
- ci (cubitus interruptus)
- Idgf4 (Imaginal disc growth factor 4)
- Delta (delta)
- CG4757 (uncharacterized protein)
- milt (milton)
- Spn47C (Serpin 47C)
- nau (nautilus)
- Snmp1 (Sensory neuron membrane protein 1)
- CG32264 (uncharacterized protein)
- Spn42Dd (Serpin 42Dd)
- Cht2 (Chitinase 2)
- Spn28F (Serpin 28F)
- Idgf1 (Imaginal disc growth factor 1)
- Mfe2 (peroxisomal Multifunctional enzyme type 2)
- Snmp2 (Sensory neuron membrane protein 2)
- Spn55B (Serpin 55B)
- CG13690 (uncharacterized protein)
- park (parkin)
- cac (cacophony)
- ND-49L (NADH dehydrogenase (ubiquinone) 49 kDa subunit-like)
- Cht7 (Chitinase 7)
- bib (big brain)
- Spn28Da (Serpin 28Da)
- Arpc5 (Actin-related protein 2/3 complex, subunit 5)
- GstT1 (Glutathione S transferase T1)
- mt:ATPase6 (mitochondrial ATPase subunit 6)
- CAH3 (Carbonic anhydrase 3)
- fal (falten)
- ChAT (Choline acetyltransferase)
- Ser (Serrate)
- nAChRbeta1 (nicotinic Acetylcholine Receptor beta1)
- Mvl (Malvolio)
- CtsL4 (Cathepsin L4)
- Spn43Aa (Serpin 43Aa)
- Timp (Tissue inhibitor of metalloproteases)
- PolG1 (DNA polymerase gamma subunit 1)
- Idgf5 (Imaginal disc growth factor 5)
- mt:ND1 (mitochondrial NADH-ubiquinone oxidoreductase chain 1)
- Cht5 (Chitinase 5)
- CtsL3 (Cathepsin L3)
- CtsL1 (Cathepsin L1)
- Prosbeta1 (Proteasome beta1 subunit)
- kon (kon-tiki)
- C901 (C901)
- Hr96 (Hormone receptor-like in 96)
- Gad1 (Glutamic acid decarboxylase 1)
- Octbeta3R (Octopamine beta3 receptor)
- Mcr (Macroglobulin complement-related)
- CG11164 (uncharacterized protein)
- Eglp1 (Entomoglyceroporin 1)
- CG3165 (uncharacterized protein)
- HDAC1 (Histone deacetylase 1)
- Spn38F (Serpin 38F)
- Octbeta2R (Octopamine beta2 receptor)
- CatB (Catalase B)
- Eglp4 (Entomoglyceroporin 4)
- Idgf2 (Imaginal disc growth factor 2)
- Hsc70-1 (Heat shock protein 70 cognate 1)
- CAH1 (Carbonic anhydrase 1)
- Lsm11 (Lsm11)
- stl (stall)
- Lgr1 (Leucine-rich repeat-containing G protein-coupled receptor 1)
- Ace (Acetylcholine esterase)
- Cht8 (Chitinase 8)
- Drip (drip)
- Spn28B (Serpin 28B)
- Lrch (Leucine-rich-repeats and calponin homology domain protein)
- M6 (M6)
- Idgf6 (Imaginal disc growth factor 6)
- Cht9 (Chitinase 9)
- Spn53F (Serpin 53F)
- CG8916 (uncharacterized protein)
- Cht10 (Chitinase 10)
- Eglp2 (Entomoglyceroporin 2)
- Khc (Kinesin heavy chain)
- unc-104 (uncoordinated-104)
- Hsc70-4 (Heat shock protein 70 cognate 4)
- Tehao (tehao)

Disease: autoimmune disease of the nervous system
An autoimmune disease affecting the nervous system.
Identifier: DOID:438
Synonyms: autoimmune disorders of the nervous system; autoimmune nervous system diseases; autoimmune nervous system disorder; nervous system autoimmune disorders; Nervous System Immune Diseases; nervous system immune disorders
Parent terms: is a autoimmune disease; is a nervous system disease
Child terms with annotated genes: Aicardi-Goutieres syndrome (6); autoimmune disease of central nervous system (89); autoimmune disease of eyes, ear, nose and throat (7); autoimmune disease of peripheral nervous system (37); Vogt-Koyanagi-Harada disease (1); Stiff-Person syndrome (3); polyradiculoneuropathy (1); central nervous system vasculitis (13)
